# ZNF550 (zinc finger protein 550)

Organism: Homo sapiens
Source: ChEA3 tissue library, hematopoietic
Content: genes co-expressed with the factor in samples of this tissue

Co-expressed genes (300):
OR7E106P, CTD-2128F4.1, TNNT3, AC074117.13, FAM90A2P, AC018735.1, GPSM2, ASB6, POLQ, CTD-3233P19.8, CIMAP1C, PLP1, SEC14L1P1, PACC1, TGS1, YY1P1, MPZL1, EEF1DP7, TAS2R31, AC138744.2, SIRT1, KCNK17, RP11-44N12.4, PBK, RP11-741G21.1,
ZNF667, OR7E37P, SP3, RAB9AP1, RAB9AP3, AC004980.7, NANOGP3, SPANXD, GNAI1, SPANXN1, SPANXA1, SPANXA2, GOLGA6L3P, ARHGEF9, PSKH1, UCK2, WDR90, FAM90A17, AMYP1, ELL2P1, RASGEF1A, OR6C6, RP11-15H20.2, P2RX4, SPANXB1,
CHRNB3, ZNF285BP, PROKR1, ZNF729, PNPLA7, OR7G2, STAG2, PSMG2, OR7E33P, SRP19, RNF113A, RP11-101B14.4, RP11-115C21.4, API5, PPBPP1, PAFAH1B1, TRIM60P16, GSR, RNF7P1, PPP1R11, BBS10, MS4A4A, PRP4K, DYNC1I1, HSCB,
ZWINT, RP11-356M20.1, RIGI, CCDC12, OR7E109P, ACTL11P, RP3-452M16.1, CDK5RAP1, ARL6IP1P2, RP11-546M4.1, RP11-478C6.6, SCHIP1, LGALS7B, RP11-420O16.2, PACSIN1, QPCTL, CTC-479C5.11, IGHJ1P, MEST, ZNF863P, OR7E38P, RPL23AP29, OR10AE1P, WDSUB1, ZBTB45,
LRSAM1, PTEN, RP11-53I6.1, COX6CP7, RP11-274B21.3, CRADD, MDM4, NOX1, RBBP4P4, SYNPO, KRT8P12, RP11-576C12.1, RP11-406H23.5, TRAPPC2B, TMEM230, NUDT15, SPIDR, GABPB1, SPDYE12, RP11-302F12.4, HMGB1P36, NUPR2, SOX4, WDR33, AK6P1,
RP11-640N20.5, RP1-274L7.4, ZNF214, AURKB, DDX52, HMGN2P24, NUP88, EIF5AP4, RP5-1061H20.3, RP11-3J11.1, SLC30A7, RPL6P30, CCDC50, TSNAX, SLC9A3P3, ARL6IP6, CEP89, MRPL50P2, NAA25, ZC3H8, RP11-340I6.5, OR7E55P, PEX5, EXD2, ZNF624,
AMZ2P1, RPS4Y2, RP11-287D1.3, OR7E23P, MMP24OS, CTD-3214H19.4, MIDEAS, ZBTB9, BIRC5, LRP11, RPS26P43, GMFBP1, FBXO43, ZG16, ENOPH1, C1QTNF3-AMACR, ZNF17, RP11-498M14.1, PIGK, CPS1, RORC, HMGN2, POLR3F, LRRC37A17P, INTS4,
RP11-673D15.8, ANP32E, VPS35L, PDIA3P2, TAS2R43, TMEM216, RP11-94D20.1, CTD-2021A8.2, AK6, SNRPD2P1, CNDP2, LGALS14, SPANXC, COA6, RP11-286B5.1, RP11-686D22.6, RIOX2, CCDC14, NPHP3-ACAD11, PRPF6, RP4-635A23.3, VRK1, GDI2P1, PHPT1, AC010287.1,
C11orf52, CACNG2, SPNS3, ATP1A2, OR10V3P, OR8B5P, RAB38, FSD1, AOX3P, C4orf50, PAIP1, IGFBP6, TPRKB, PSAPL1, DNAJC16, RPL23AP87, ZNG1F, FAAHP1, EPHB6, GLB1L3, RAB9A, TULP1, MAP3K4, CHIC2, PPP1R2,
TBCC, PCLAF, FBXO45, RRAS2, PAX3, AL049829.1, CTAGE13P, ZNF542P, SPANXN2, B3GALNT2, GOLGA6L4, SYT10, LL0XNC01-221F2.2, ACYP2, API5P1, COQ8B, SNRNP48, ELF2, NCAPH2, FLT4, TATDN2, AGMAT, ZNF141, HMGB3P5, PEX1,
PRPF40B, RNF43, RBP2, HACD4, ANKRD40, ASIC4, IQANK1, RP11-331H13.1, LRRC8E, TJAP1, ADGRL3, OR7E43P, NPFFR2, MBTPS1, CALML4, SMAD2, AGPAT4, ANO8, MTCO3P11, TAS2R18P, TM4SF19, NOL11, RP11-545E8.1, AC005776.1, ZNF849P,
RP11-927P21.9, COPS4, RP11-364B6.2, RP11-378G13.2, H3-7, SPIN2B, TTC21A, CTD-2651B20.2, ZCCHC14, CKS1B, TRIM47, RP11-331F4.1, B3GALNT2P1, WAC, RPL29P11, Z97634.3, GINS2, OR1J1, RP11-305B6.1, EXOC4, RPL21P122, FTLP15, BTF3P9, C2orf15, SBNO1
